Organism: Mus musculus
Source: Alliance of Genome Resources disease annotations
Evidence codes: IEA electronic annotation

Associated genes (1):
- Camsap1 (calmodulin regulated spectrin-associated protein 1): implicated via orthology, IEA based on CAMSAP1 (Hsa)

Disease: complex cortical dysplasia with other brain malformations 12
A complex cortical dysplasia with other brain malformations characterized by severe to profound neurodevelopmental delay with absent speech, central hypotonia, peripheral spasticity, cortical visual impairment, and dysmorphic craniofacial features that has material basis in homozygous or compound heterozygous mutations in the CAMSAP1 gene on chromosome 9q34.
Identifier: DOID:0061141
Synonyms: CAMSAP1-RELATED NEURONAL MIGRATION DISORDER; CDCBM12; CORTICAL DYSPLASIA, COMPLEX, WITH OTHER BRAIN MALFORMATIONS 12
Parent terms: is a autosomal recessive disease; is a complex cortical dysplasia with other brain malformations
